Gene-disease associations from all sources, text mining included, DisGeNET
Organism: Homo sapiens
Each line gives the genes, then the name.

TP53 -> Multicentric Breast Carcinoma
DYM -> Multicentric femoral head ossification
DYM -> Multicentric ossification of proximal femoral epiphyses
DYM -> Multicentric ossification of proximal humeral epiphyses
MTHFR -> Multicystic Encephalomalacia
COX8A -> Multicystic mesothelioma, benign
RPGRIP1 -> Multidirectional Nystagmus
HLA-DRB1, RBM45 -> Multidrug resistant pulmonary tuberculosis
BRCA2, BRCA1, ERBB2, ESR1, VDR -> Multifocal breast carcinoma
CFH, PLXNA2, IL10, MYP2, TNF -> Multifocal choroiditis
TP53 -> Multifocal osteosarcoma
PRPH2, PRPH, TST -> Multifocal pattern dystrophy of retinal pigment epithelium simulating fundus flavimaculatus
CDKL5, CARS2, BRAT1, SLC13A5 -> Multifocal seizures
STRA6 -> Multilobulated spleen
RYR1 -> Multiminicore Disease, Moderate, with Hand Involvement
CD34, CD68, PECAM1 -> Multinucleate cell angiohistiocytoma
FLNB -> Multinucleated giant chondrocytes in epiphyseal cartilage
HLCS, BTD, ATP6 -> Multiple Carboxylase Deficiency
SOD2, CCKBR, CYP2D6, NOS2, NOS3 -> Multiple Chemical Sensitivity
HIF1A, NDRG1 -> Multiple Hemangioblastomas
PTPN11 -> Multiple Lentigines/LEOPARD syndrome
ISCA2, BOLA3, NFU1, IBA57, ISCA1 -> Multiple Mitochondrial Dysfunctions Syndrome
MYH3 -> Multiple Pterygium Syndrome, Autosomal Dominant
APOE -> Multiple Sclerosis, Acute Relapsing
FGF9, GDF5 -> Multiple Synostoses Syndrome 3
CRP -> Multiple abscesses
DSG1, DSP -> Multiple allergies
SMAD3, ACF -> Multiple aneurysms
EGFR -> Multiple basal cell papillomata
CDKN2A, PKHD1, TP53, H3P10 -> Multiple biliary hamartomas
FLNB, CHST3 -> Multiple carpal ossification centers
CHST14 -> Multiple contractures
RUNX1, RUNX1T1 -> Multiple cranial nerve palsy
PKHD1, HNF1B, MUC16 -> Multiple cysts
PTPN11 -> Multiple digital exostoses
LAD1, IFIH1 -> Multiple disability
CDKN1B, AIP, CIB1 -> Multiple endocrine neoplasia type 4
COMP -> Multiple epiphyseal dysplasia type 1
MATN3 -> Multiple epiphyseal dysplasia type 5
FANCF, PLXNA2, RPE, USP9X, NOC2L -> Multiple evanescent white dot syndrome
